TBCE
Homo sapiens, miEAA, NPInter mature

microRNAs (6):
hsa-miR-668-3p, hsa-miR-495-3p, hsa-miR-374b-3p, hsa-miR-5688, hsa-miR-369-3p, hsa-miR-374a-3p
